# abnormal body size

Organism: Mus musculus (genes given as human orthologs)
Source: Harmonizome dataset MPO Gene-Phenotype Associations
Set type: phenotype
Association: gene-phenotype associations from phenotyping studies of knockout mice
Measurement: association by various assays depending on phenotype

anomaly in the average body weight, height and/or length of an organism compared to controls (Mammalian Phenotype Ontology, MP_0003956)

Genes (1974):
A2M, AAAS, ABCA1, ABCA2, ABCB11, ABCC10, ABCC4, ABCC9, ABCG1, ABCG5, ABHD5, ABL1, ABL2, ACACB, ACADVL, ACAN, ACAP3, ACE, ACHE, ACOT11, ACOT13, ACOX1, ACP1, ACP2, ACSL3,
ACSL4, ACSS1, ACTA1, ACTB, ACTC1, ACTG1, ACTN4, ADA, ADAM17, ADAM22, ADAMTS1, ADCY3, ADCY8, ADCYAP1, ADCYAP1R1, ADD1, ADGRF5, ADGRG6, ADH1C, ADH5, ADH7, ADIPOQ, ADIPOR1, ADIPOR2, ADK,
ADRA1B, ADRA2B, ADRB2, ADRB3, AEBP1, AFF1, AFF2, AFF4, AFG3L2, AFM, AGA, AGER, AGPAT2, AGR2, AGRN, AGRP, AGT, AGTPBP1, AGTR1, AGTR2, AHCYL1, AHI1, AHNAK, AHR, AHSG,
AIFM1, AIRE, AIRN, AKAP6, AKAP9, AKR1B1, AKT1, AKT2, ALDH1A2, ALDH5A1, ALG13, ALMS1, ALOXE3, ALPI, ALPL, ALS2, AMACR, ANGPTL2, ANGPTL6, ANK1, ANK2, ANKH, ANKRD11, ANKRD26, ANKS1B,
ANO1, ANP32B, ANXA1, ANXA2, ANXA7, AP1G1, AP3D1, AP3S2, APBA1, APBA2, APC, APLN, APLNR, APLP1, APOBEC2, APOC3, APOE, APP, APRT, AQP1, AQP11, AQP2, AQP3, AQP5, AQP7,
AR, ARAF, ARCN1, ARHGAP1, ARHGAP35, ARHGAP5, ARID3A, ARID4A, ARID5B, ARIH2, ARL3, ARL6IP5, ARPC2, ARPC3, ARRDC3, ARSB, ASIP, ASL, ASNS, ASPA, ASPM, ASS1, ASXL1, ASXL2, ATAD1,
ATAD2B, ATCAY, ATE1, ATF2, ATF4, ATF5, ATG7, ATM, ATN1, ATOX1, ATP12A, ATP1A3, ATP2A2, ATP2B2, ATP5F1A, ATP6V0A4, ATP7A, ATP7B, ATP8A1, ATP8A2, ATP8B1, ATR, ATRX, ATXN1, ATXN1L,
ATXN2, ATXN7, AVPR2, AXIN1, AZGP1, B3GALT2, B3GNT5, B3GNT6, B4GALT1, B9D1, BACE1, BAD, BAG3, BAMBI, BARHL2, BARX2, BASP1, BAX, BAZ1B, BBIP1, BBS1, BBS12, BBS2, BBS4, BBS5,
BBX, BCAM, BCAT2, BCKDK, BCL2, BCL6, BCLAF1, BCO1, BCR, BCS1L, BDNF, BGN, BHLHA15, BHLHE22, BHMT, BICC1, BLMH, BLOC1S6, BMAL1, BMP2, BMP4, BMP5, BMP6, BMP7, BMPER,
BNIP3L, BPNT2, BRAF, BRCA1, BRCA2, BRD2, BRPF1, BRS3, BSCL2, BSG, BSND, BSX, BTD, BTK, BTRC, BUB1B, C1GALT1, C3, CA5A, CA8, CACNA1A, CACNA1B, CACNA1D, CACNA1E, CACNA1G,
CACNA1H, CACNA2D2, CACNB4, CACNG2, CADM1, CADPS2, CAMK4, CAMKK2, CANX, CAPN3, CAPN5, CAPN7, CARTPT, CASK, CASP3, CASP9, CASQ1, CASR, CAV1, CAVIN3, CBFA2T2, CBL, CBS, CBX2, CBX5,
CBX6, CBX7, CBY1, CC2D1A, CCDC80, CCDC88A, CCKBR, CCL13, CCNB2, CCND1, CCR10, CCR2, CD151, CD200, CD36, CD74, CDK2, CDK4, CDK5RAP2, CDK6, CDKAL1, CDKN1A, CDKN1B, CDKN1C, CDKN2C,
CDO1, CDON, CDX2, CEACAM1, CEBPA, CELF1, CELF4, CELSR1, CENPB, CEP19, CEP290, CER1, CERK, CERS1, CERS3, CERS6, CFL2, CFTR, CGA, CHD1, CHD2, CHD7, CHN1, CHRD, CHRM2,
CHRM3, CHRM4, CHRNA3, CHRNE, CHST11, CHST14, CHTF18, CHUK, CIC, CIDEB, CIDEC, CINP, CISD2, CIT, CKAP5, CKS1B, CLCF1, CLCN1, CLCN3, CLCN7, CLDN1, CLDN7, CLEC16A, CLIC4, CLIP2,
CLK1, CLOCK, CLPP, CLPS, CLSTN3, CLTRN, CMKLR2, CNGB1, CNIH1, CNOT3, CNP, CNPY3, CNR1, CNTN1, CNTNAP1, CNTNAP2, COL10A1, COL11A2, COL12A1, COL19A1, COL1A1, COL1A2, COL2A1, COL3A1, COL4A1,
COL4A3, COL4A4, COL4A5, COL5A2, COL5A3, COL6A3, COL7A1, COLQ, COMMD3-BMI1, COMP, COP1, COPS5, COQ9, CORIN, COX6A1, CPAP, CPE, CPLX1, CPT1C, CRBN, CREB3L1, CREBBP, CRH, CRKL, CRTC1,
CRTC3, CSF1, CSF1R, CSF2, CSGALNACT1, CSHL1, CSMD1, CSNK1D, CSNK2A1, CSPG4, CSRP3, CST6, CTBP1, CTC1, CTF1, CTH, CTNNA2, CTNNB1, CTSA, CTSC, CTSD, CTSF, CTSK, CTSV, CTTN,
CUL4B, CUL7, CUL9, CUX1, CXCL14, CXCR2, CXCR4, CYBB, CYCS, CYLD, CYP11B1, CYP19A1, CYP1A1, CYP20A1, CYP24A1, CYP27B1, CYS1, DAAM2, DAB1, DACT3, DAGLA, DAZAP1, DBH, DBI, DBN1,
DBNL, DCR, DCX, DDB2, DDC, DDI2, DDIT3, DDO, DDR2, DDX17, DDX52, DEDD, DEGS1, DERL2, DGAT1, DGAT2, DHCR24, DIO1, DIO2, DKK2, DLG1, DLG2, DLG4, DLK1, DLL1,
DLL3, DLX1, DLX5, DMBX1, DMD, DMXL2, DNAAF2, DNAJA1, DNAJC19, DNAJC3, DNAJC5, DNAJC6, DNASE1L2, DNM1L, DNM3OS, DNMT3A, DNMT3B, DOCK7, DOK1, DPCD, DPP4, DRD1, DRD2, DRD3, DRG2,
DSC1, DSE, DSG3, DSG4, DST, DUOX2, DUSP1, DUSP6, DYM, DYRK1A, E2F1, E2F3, E2F4, EBF1, EBF2, EBP, EDA, EDARADD, EDN2, EDNRB, EED, EEF1A2, EFEMP1, EGFR, EGLN1,
EGR1, EGR2, EHD1, EIF2AK3, EIF2AK4, EIF3M, EIF4EBP1, EIF4H, EIF6, ELF3, ELK4, ELMOD1, ELOVL4, EN1, ENAH, ENG, ENPP1, ENTPD5, EP300, EPB41L5, EPC1, EPCAM, EPG5, EPM2A, EPM2AIP1,
EPS8L1, ERBB3, ERCC1, ERCC2, ERCC4, ERCC6, EREG, ERI1, ERP44, ERVFRD-1, ESAM, ESR1, ESR2, ESRRA, ESX1, ESYT3, ETS1, ETV1, ETV5, EVC, EVX2, EWSR1, EYA3, EYA4, EZR,
F3, FABP2, FABP5, FADS2, FAH, FAM20C, FANCA, FANCD2, FAS, FBLN1, FBN2, FBXL20, FBXO11, FBXW8, FCGR2B, FEN1, FEZ1, FFAR2, FFAR3, FFAR4, FGF10, FGF14, FGF21, FGF23, FGF8,
FGFR1, FGFR2, FGFR3, FGFR4, FGFRL1, FGL1, FHL1, FIG4, FIGN, FKBP4, FKBP8, FKRP, FLG, FLNB, FLT3, FLVCR1, FMR1, FOS, FOSB, FOSL2, FOXA1, FOXA2, FOXB1, FOXF2, FOXJ1,
FOXK1, FOXL1, FOXL2, FOXN1, FOXO1, FOXP2, FOXP3, FOXS1, FSHR, FTO, FUOM, FUS, FXYD4, FZD2, FZD4, FZD9, G0S2, G6PC3, GABBR1, GABBR2, GABRA1, GABRB3, GAD2, GAL, GALC,
GALP, GAMT, GAN, GAP43, GARS1, GATA2, GATA3, GATM, GBA1, GBP3, GCG, GCK, GDF15, GDF3, GDF5, GDF6, GFAP, GFI1, GFRA2, GFUS, GGA1, GGA3, GGT1, GHR, GHRH,
GHRHR, GHSR, GIGYF2, GIMAP1-GIMAP5, GIMAP6, GIPC1, GIT1, GJA1, GJB1, GLB1, GLCE, GLG1, GLI2, GLIS3, GLP1R, GLRA1, GLRB, GNA11, GNAI2, GNAL, GNAO1, GNAS, GNAZ, GNB5, GNE,
GNG3, GNPAT, GNPTAB, GNRH1, GNRHR, GOLM1, GPAM, GPBAR1, GPC3, GPD2, GPER1, GPI, GPR12, GPR132, GPR15, GPR21, GPR22, GPR26, GPR39, GPR50, GPR85, GPSM1, GPX1, GRB10, GRB14,
GRB2, GRHL1, GRIA1, GRIA2, GRIA3, GRIA4, GRID1, GRID2, GRIK1, GRIK2, GRIN1, GRIN2B, GRIN2D, GRIN3B, GRIP1, GRM1, GRM5, GRM8, GSTP1, GSTZ1, GSX1, GTF2I, GTF2IRD1, GUCY1B1, GUCY2C,
GUSB, H19, H2AX, H3-3A, H6PD, HADH, HADHB, HAGLR, HAMP, HAND1, HAP1, HAPLN1, HAVCR2, HAX1, HBEGF, HCN2, HCN4, HCRT, HDAC2, HDAC4, HDAC6, HDC, HELLS, HELT, HERC1,
HERC2, HERC3, HES1, HES7, HEXA, HEXB, HEY2, HFE, HHAT, HIF1AN, HINT1, HIP1, HIPK2, HK1, HK2, HLA-DMA, HMGA1, HMGA2, HMGB1, HMGN3, HMOX1, HMX1, HMX3, HNF1A, HNF4G,
HNRNPD, HOXA13, HOXA9, HOXB1, HOXB2, HOXB4, HOXC10, HOXC13, HOXC8, HOXD13, HP1BP3, HPN, HPRT1, HR, HRC, HRH1, HRH3, HS6ST1, HSD11B1, HSD17B4, HSF1, HSPA4L, HSPA5, HSPG2, HTR1B,
HTR2B, HTR2C, HTR3A, HTR4, HTR6, HTRA2, HTT, HYDIN, IAPP, IBSP, ICAM1, ICMT, ID1, ID2, ID4, IDS, IDUA, IFRD1, IFT20, IFT38, IGF1, IGF1R, IGF2, IGF2BP1, IGF2R,
IGFALS, IGFBP3, IGFBP4, IGHMBP2, IHH, IKBKE, IKBKG, IKZF1, IKZF2, IL10, IL15, IL17RE, IL18, IL1R1, IL1RN, IL2, IL22, IL2RA, IL2RB, IL4R, IL5, IL6, IL6ST, IMMP2L, ING1,
INHA, INHBA, INPP4A, INPP5D, INPP5K, INPPL1, INS, INSIG1, INSR, INVS, IP6K1, IRAK3, IRS1, IRS2, IRS4, IRX5, ITGA11, ITGB1, ITGB1BP1, ITPA, ITPR1, ITPR3, ITPRID2, ITSN1, JAK1,
JUN, JUND, KALRN, KAT14, KAT2A, KAT6A, KAT6B, KCNA1, KCNA2, KCNA3, KCNAB2, KCNJ10, KCNJ11, KCNJ12, KCNJ16, KCNJ6, KCNK5, KCNMA1, KCNN2, KCNQ1, KCNQ1OT1, KCNQ2, KCNQ3, KDM2B, KDM3A,
KDM4D, KDM5A, KDM6A, KEAP1, KHDRBS1, KIF14, KIF26A, KIF27, KIF3A, KIRREL1, KISS1, KISS1R, KIT, KITLG, KL, KLB, KLC1, KLF3, KLF6, KLF7, KLHDC2, KMT2A, KMT2E, KMT5B, KPTN,
KRT1, KRT10, KRT16, KRT25, KRT6B, KRT7, KRT8, KSR2, KY, L1CAM, LACTB2, LAMA2, LAMA3, LAMA4, LAMA5, LAMB2, LAMC1, LAMP2, LARGE1, LASP1, LATS1, LBR, LCLAT1, LDB3, LDHA,
LDLR, LEF1, LEP, LEPR, LFNG, LGI1, LGI4, LGMN, LGR4, LHCGR, LHX3, LHX8, LIF, LIFR, LIG1, LIG4, LIN28A, LIN28B, LIN7C, LIN9, LIPA, LIPE, LIPI, LMF1, LMNA,
LMNB1, LMO7, LMX1A, LOC102724788, LORICRIN, LPAR1, LPIN1, LPL, LRIG1, LRIG2, LRP4, LRP5, LRP6, LRRC7, LRRK1, LRTOMT, LSAMP, LTA, LTB, LTBP1, LTBP3, LTN1, LUM, MACROD2, MAD2L2,
MAF, MAFG, MAGEL2, MAGOH, MAML1, MAN2B1, MAP1B, MAP2, MAP2K2, MAP3K4, MAP3K8, MAPK1, MAPK13, MAPK8, MAPK8IP2, MAPKAPK2, MAPKBP1, MAPT, MARCHF9, MARCKS, MARK2, MARK3, MARK4, MARVELD2, MASP1,
MATN3, MBD5, MBOAT4, MBOAT7, MC3R, MC4R, MCHR1, MCOLN1, MCOLN3, MCPH1, MCU, MDFI, MDM2, ME1, MECOM, MECP2, MED1, MED22, MED30, MEFV, MEG3, MEP1B, MESP2, MEST, MEX3C,
MFSD2A, MGAT2, MGAT4A, MGP, MIA3, MIB2, MIER1, MIGA2, MIR140, MIR205, MIR378A, MIR96, MITF, MKKS, MLLT3, MMP14, MMP19, MMP2, MMP7, MMP9, MMUT, MNT, MOCS1, MOGAT2, MPV17,
MPZL3, MRAP2, MRO, MSI2, MSTN, MT-CO1, MTA2, MTERF2, MTF2, MTHFD1, MTHFR, MTM1, MTMR2, MTOR, MTRR, MTUS1, MUC2, MUSK, MYB, MYBL1, MYC, MYCN, MYH1, MYH10, MYH11,
MYH4, MYL11, MYO10, MYO5A, MYO6, MYO7A, MYOF, MYOZ1, MYSM1, NACA, NACAD, NAGLU, NAGS, NAV2, NBEA, NBN, NCAM1, NCOA1, NCOA2, NCOA3, NCOR1, NCOR2, NDC1, NDFIP1, NDRG1,
NDUFS4, NDUFS6, NEB, NECTIN1, NEDD4, NEGR1, NEIL1, NEK1, NEU1, NEURL2, NEUROD1, NEUROD2, NEUROD4, NEUROG2, NEUROG3, NFE2, NFE2L2, NFIA, NFIC, NFIL3, NFIX, NFKB2, NFKBIA, NFXL1, NGF,
NGFR, NHERF4, NHLH2, NIPBL, NKX2-3, NKX3-2, NLRC3, NLRP3, NLRP6, NLRX1, NME1, NMU, NMUR2, NOCT, NOD2, NODAL, NOS1, NOS2, NOS3, NOTCH3, NOX3, NOX4, NPAS3, NPB, NPBWR1,
NPC1, NPC1L1, NPC2, NPEPPS, NPHS2, NPPC, NPR2, NPR3, NPTN, NPY, NPY1R, NPY2R, NPY4R, NPY5R, NPY6RP, NQO1, NR0B2, NR1D1, NR1H4, NR1I3, NR2C2, NR2E1, NR2F2, NR3C2, NR5A1,
NRAS, NRCAM, NRDC, NRG1, NRG2, NRIP1, NRN1, NRP1, NRP2, NRXN2, NSDHL, NSUN2, NTF3, NTRK1, NTRK2, NTRK3, NTS, NTSR1, NUAK2, NUP133, NXN, OAT, OCA2, OMA1, OPA1,
OPA3, OPRM1, ORAI1, OSMR, OSTM1, OTC, OTP, OTUD7B, OTX1, OTX2, OVOL1, OXR1, P2RX7, PA2G4, PADI4, PAFAH1B1, PAH, PANK1, PANK2, PAPPA, PAPPA2, PAPSS2, PARK7, PARL, PARP1,
PARVB, PASK, PATZ1, PAX1, PAX3, PAX4, PAX5, PAX6, PAX7, PAX9, PBX1, PC, PCDH10, PCDH15, PCDH18, PCK1, PCLO, PCMT1, PCNA, PCSK1, PCSK1N, PDE10A, PDE3B, PDE4D, PDE6B,
PDGFA, PDGFRA, PDGFRB, PDLIM7, PDPK1, PDSS2, PDX1, PDXK, PDYN, PEA15, PEDS1, PEG3, PEPD, PER1, PER2, PEX1, PEX11A, PEX11B, PEX13, PEX5, PEX7, PFDN1, PFN1, PGF, PGLYRP1,
PGLYRP2, PGLYRP3, PGLYRP4, PHB1, PHB2, PHC1, PHEX, PHF2, PHIP, PHOSPHO1, PHOX2A, PHYH, PI4K2A, PIAS1, PIAS2, PICALM, PIK3C2A, PIK3CA, PIK3CG, PIKFYVE, PIN1, PINK1, PIP4K2B, PITPNA, PITX2,
PITX3, PKD1, PKNOX1, PKP3, PLA2G1B, PLA2G4A, PLA2G6, PLAGL2, PLAU, PLCB1, PLCB4, PLCD1, PLD4, PLEC, PLEKHA1, PLG, PLIN1, PLIN2, PLK2, PLP1, PLPPR4, PLSCR3, PLVAP, PLXNA2, PMCH,
PMM2, PMP22, PNLIP, PNPLA2, PNPLA8, PNRC2, POFUT1, POLB, POLDIP2, POLG, POLR2A, POMC, POMGNT1, POPDC2, POR, POSTN, POU1F1, POU2AF1, POU3F1, POU3F2, POU4F3, PPARA, PPARD, PPARG, PPARGC1A,
PPARGC1B, PPIB, PPM1D, PPM1L, PPP1R13B, PPP1R13L, PPP1R3A, PPP1R3B, PPP1R9B, PPP3CA, PPP3CB, PPP5C, PRCP, PRDM4, PRDX3, PREP, PREX1, PREX2, PRF1, PRKAB1, PRKAB2, PRKACA, PRKAR2B, PRKCD, PRKCE,
PRKCH, PRKCI, PRKDC, PRKG2, PRKN, PRKRA, PRLH, PRLHR, PRLR, PRMT3, PROKR2, PROP1, PROX1, PRRX1, PRSS8, PRX, PSAP, PSEN1, PTCH1, PTF1A, PTGER1, PTGES3, PTGS2, PTHLH, PTK2,
PTP4A2, PTP4A3, PTPN1, PTPN11, PTPN13, PTPN14, PTPN2, PTPN3, PTPN6, PTPN9, PTPRD, PTPRS, PTRH2, PTTG1, PUM1, PURA, PYY, RAB27A, RAB6B, RAB8A, RAD18, RAD50, RAF1, RAG2, RAI1,
RAMP3, RANBP1, RANBP9, RAP1B, RAPGEF3, RARB, RARG, RASD2, RASGRF1, RASSF2, RAX, RB1, RBL1, RBM4, RC3H1, RC3H2, RCAN1, RCAN2, RCE1, RDH16, RECQL4, RELA, RELB, RELN, REN,
RERE, RET, RETREG3, REV1, RGN, RGPD1, RGS10, RGS4, RGS5, RGS7, RHBDF1, RHCG, RHOB, RHOBTB3, RIGI, RIMS2, RIPK1, RIPPLY2, RLF, RLN1, RLN3, RMI1, RND3, RNF10, RNF213,
RNF8, ROCK1, ROCK2, ROR2, RORA, RORB, RORC, RPL24, RPL27A, RPL29, RPL38, RPS6KA3, RPS6KB1, RPS7, RRAS2, RRM2B, RSBN1, RSPH1, RUNX1, RUNX1T1, RUNX2, RUNX3, RYK, RYR1, RYR2,
SACK1G, SAFB, SAMD4A, SAT1, SATB1, SBNO2, SCAP, SCD, SCG5, SCGB1A1, SCIMP, SCN1A, SCN2A, SCN3A, SCN4A, SCN8A, SCNN1B, SCNN1G, SCP2, SCYL1, SDC3, SEC61A1, SELE, SELENOM, SELENON,
SELENOP, SELP, SEMA3A, SEMA3F, SEPTIN8, SERF1A, SERINC1, SERP1, SERPINA12, SERPINE1, SERPINI2, SERTAD2, SETD5, SFRP1, SFRP2, SFTPC, SFTPD, SGCB, SGCG, SGK1, SGMS1, SGMS2, SGPL1, SGPP1, SH2B1,
SH3GL2, SH3PXD2B, SHANK2, SHANK3, SHARPIN, SHH, SHISA2, SHOX2, SIAH1, SIDT2, SIK3, SIM1, SIRPA, SIRT1, SIRT3, SIRT6, SIRT7, SIX1, SKIL, SKOR2, SKP2, SLC10A2, SLC11A2, SLC12A1, SLC12A2,
SLC12A5, SLC12A6, SLC12A7, SLC13A1, SLC13A5, SLC14A1, SLC14A2, SLC16A1, SLC17A5, SLC17A7, SLC18A2, SLC19A1, SLC19A3, SLC20A2, SLC24A4, SLC25A12, SLC25A21, SLC25A25, SLC25A4, SLC26A3, SLC26A5, SLC27A4, SLC27A5, SLC29A1, SLC2A2,
SLC2A8, SLC2A9, SLC30A4, SLC30A5, SLC30A7, SLC30A8, SLC34A1, SLC35C1, SLC35D1, SLC37A4, SLC38A10, SLC39A14, SLC39A4, SLC3A1, SLC40A1, SLC45A2, SLC47A1, SLC4A1, SLC4A10, SLC4A4, SLC5A1, SLC5A2, SLC5A3, SLC6A1, SLC6A19,
SLC6A2, SLC6A3, SLC6A5, SLC6A6, SLC6A8, SLC6A9, SLC7A1, SLC7A10, SLC7A7, SLC9A1, SLIT3, SLITRK1, SLITRK6, SLX4, SMAD3, SMAD7, SMARCA2, SMARCAD1, SMARCAL1, SMC3, SMG1, SMN1, SMOC1, SMPD1, SMPD3,
SMS, SNAI2, SNAP25, SNAP47, SNRPN, SNX27, SNX5, SOCS1, SOCS2, SOCS3, SOCS6, SOCS7, SOD2, SOS1, SOST, SOX18, SOX2, SOX3, SOX6, SOX8, SP1, SP3, SP4, SP6, SPAG6,
SPG7, SPI1, SPINK1, SPPL3, SPR, SPRED1, SPRED2, SPRN, SPRY2, SPRY4, SPTA1, SPTB, SPTBN1, SPTBN2, SPTBN4, SQSTM1, SRA1, SRC, SRSF4, SS18L1, SST, SSTR5, ST14, STAR, STARD13,
STARD4, STAT1, STAT3, STAT5B, STC2, STK36, STK40, STRA6, STRBP, STUB1, STX11, STX1A, STX1B, SUCO, SULF2, SUMF1, SURF1, SV2A, SV2B, SYNE1, SYNGAP1, SYPL2, SYT2, SYTL1, SYTL4,
TACC3, TACR3, TAL1, TAOK2, TARBP2, TASP1, TAX1BP1, TBC1D1, TBC1D4, TBX10, TBX15, TBX18, TBX3, TBX6, TBXT, TCEAL9, TCF3, TCF4, TCF7L2, TCIRG1, TDP2, TENM4, TERC, TERF2IP, TERT,
TET1, TET2, TFAM, TFAP2A, TFAP2C, TFR2, TG, TGFA, TGFB1, TGFB2, TGFBI, TGIF1, TGM1, TGM2, TH, THBS3, THBS4, THOC1, THRA, THRB, TICAM1, TIMP1, TIMP3, TIPE2, TKT,
TKTL1, TLR2, TLR4, TLR5, TMEFF2, TMEM119, TMEM68, TMIE, TMPRSS6, TNF, TNFAIP3, TNFRSF11A, TNFRSF11B, TNFSF11, TNIK, TNIP1, TNKS2, TNNT3, TNS3, TOP2B, TP53, TP53BP1, TP53BP2, TP53INP1, TP73,
TPD52L2, TPH2, TPMT, TPO, TPP2, TPST1, TPST2, TRAF2, TRAF3, TRAF4, TRAF6, TRAFD1, TRAM2, TRAT1, TREX1, TRIB1, TRIB2, TRIM32, TRIP13, TRPC1, TRPC3, TRPS1, TRPV1, TRPV2, TRPV5,
TSFM, TSHR, TSLP, TSN, TTC39B, TTC7A, TTC8, TTLL1, TTLL4, TTN, TUB, TUBA1A, TUSC2, TUT4, TWIST1, TWIST2, TWSG1, TXNDC2, TYK2, TYRP1, UBA2, UBAP2L, UBB, UBE2A, UBE3A,
UBE3B, UBR1, UBR3, UCHL1, UCHL3, UCP1, UGT8, ULK4, UMOD, UNC5C, UNC79, USF2, USH1C, USP1, USP14, USP24, UTF1, VAC14, VAMP1, VAX2, VCP, VDR, VEGFA, VGF, VIM,
VIPR1, VIPR2, VLDLR, VPS54, VTI1B, WASF1, WDR1, WDR37, WDTC1, WFS1, WHRN, WNT2, WNT3, WNT3A, WNT5A, WRN, WWOX, WWTR1, XDH, XIRP1, XIRP2, XPA, XPNPEP1, XRCC5, XRCC6,
XYLB, XYLT1, YIPF6, ZBTB20, ZC3H4, ZC3HC1, ZCCHC14, ZDHHC13, ZDHHC17, ZEB1, ZFAND5, ZFHX3, ZFP36, ZFP36L2, ZFX, ZIC1, ZIC4, ZIC5, ZMIZ2, ZMPSTE24, ZNF148, ZNF384, ZNF385A, ZNF423

Link: http://www.informatics.jax.org/searches/Phat.cgi?id=MP:0003956
